Organism: Mus musculus
Source: Gene Ontology annotations
Aspect: biological process
Evidence codes: ISO sequence orthology

Genes annotated directly (1):
- Jam3 (junction adhesion molecule 3): acts upstream of or within, ISO

Genes annotated directly: involved in, ISO (28):
- Defa23 (defensin, alpha, 23)
- Mylk3 (myosin light chain kinase 3)
- Defa16 (defensin, alpha, 16)
- Defa2 (defensin, alpha, 2)
- Defa27 (defensin, alpha, 27)
- Defa26 (defensin, alpha, 26)
- Defa11 (defensin, alpha, 11)
- Defa24 (defensin, alpha, 24)
- Defa31 (defensin, alpha, 31)
- Defa10 (defensin, alpha, 10)
- Defa7 (defensin, alpha, 7)
- Defa14 (defensin, alpha, 14)
- Defa34 (defensin, alpha, 34)
- Defa1 (defensin, alpha 1)
- Defa15 (defensin, alpha, 15)
- Defa9 (defensin, alpha, 9)
- Erbb2 (erb-b2 receptor tyrosine kinase 2)
- Defa30 (defensin, alpha, 30)
- Defa5 (defensin, alpha, 5)
- Nrg1 (neuregulin 1)
- Defa13 (defensin, alpha, 13)
- Defa17 (defensin, alpha, 17)
- Defa3 (defensin, alpha, 3)
- Erbb3 (erb-b2 receptor tyrosine kinase 3)
- Defa28 (defensin, alpha, 28)
- Defa8 (defensin, alpha, 8)
- Defa25 (defensin, alpha, 25)
- Defa40 (defensin, alpha, 40)

Further genes annotated to more specific terms (28):
Bid, Vdac2, Fxn, Atp5if1, Ppif, Hip1r, Laptm5, Slc9a1, Bax, Zfp13, Lrrk2, Atf2, Bak1, Trp53, Spg7, Hspa8, Rhot2, Eya2, Rhot1, Bcl2l11, Gsk3a, Bnip3l, Siva1, Bnip3, Stpg1,
Gsk3b, Bloc1s2, Bok

GO term: positive regulation of membrane permeability
Any process that activates or increases the frequency, rate or extent of the passage or uptake of molecules by a membrane.
Identifier: GO:1905710
Parent terms: is a regulation of membrane permeability
Child terms with annotated genes: positive regulation of mitochondrial membrane permeability (26); positive regulation of lysosomal membrane permeability (2)
